# FOXA2 (forkhead box A2) (part 10 of 11)

Organism: Homo sapiens
Source: UniBind robust binding sites
Method: ChIP-seq peaks with a well-placed motif match, within 1000 bases of a transcription start site; from most of the collection's experiments

Genes with a site, most supported first, continued:
PARD6G, FGF22, AC004156.1, PTBP1, ENSG00000279488, AC005329.3, GAMT, RPS15, PLK5, MKNK2, IZUMO4, PLEKHJ1, SF3A2, MIR6789, JSRP1, OAZ1, ENSG00000273734, LMNB2, AC006538.3, THOP1, AC119403.1, TLE6, TLE5, LOC105372244, TBXA2R,
TJP3, APBA3, MRPL54, EEF2, SIRT6, ANKRD24, YJU2, ENSG00000280247, UBXN6, SEMA6B, UHRF1, MLLT1, CLPP, AC011491.3, ENSG00000269546, ZNF557, MBD3L3, ARHGEF18, PEX11G, ZNF358, PNPLA6, ENSG00000268614, EVI5L, MAP2K7, AC010336.1,
CERS4, RPS28, KANK3, ENSG00000268884, MIR4999, ZNF317, OR7D4, OR7E18P, ZNF426, ENSG00000267741, LOC124900430, RPL10P15, EIF3G, DNMT1, S1PR2, TYK2, CDC37, MIR1181, QTRT1, TMED1, C19orf38, HIKESHIP2, SMARCA4, ENSG00000267174, PRKCSH,
ODAD3, ACP5, ENSG00000267500, ENSG00000220949, ZNF20, RPS2P53, ZNF44, PPIAP20, AC010422.4, FBXW9, PRDX2, THSD8, SYCE2, CALR, GADD45GIP1, RLN3, C19orf67, PRKACA, LOC124904642, ENSG00000267147, AC008569.1, PKN1, GIPC1, DNAJB1, ADGRE3,
ENSG00000290507, CYP4F2, ENSG00000279198, CIB3, AC008764.6, AC008764.5, ENSG00000279977, AC024075.3, SMIM7, ENSG00000268790, CPAMD8, NR2F6, AC010463.3, MVB12A, AC010319.3, ENSG00000279300, IFI30, ENSG00000268938, FKBP8, NR2C2AP, MIR640, TSSK6, ENSG00000267693, BNIP3P15, BNIP3P17,
ENSG00000280079, ENSG00000268620, ENSG00000269274, BNIP3P19, BNIP3P20, ZNF826P, LOC105372316, BNIP3P23, BNIP3P24, RPL36AP51, VN1R83P, ZNF493, ZNF100, CCNYL6, BNIP3P32, AC074135.2, ZNF730, ENSG00000269107, ENSG00000283201, ENSG00000240231, ZNF675, ZNF681, ENSG00000269421, ENSG00000267630, UQCRFS1-DT,
POP4, PLEKHF1, ENSG00000267433, AC008507.4, AC020912.1, LINC01791, ENSG00000278875, LINC02841, AC011525.1, RNA5SP471, RNU6-967P, ENSG00000267245, AC008805.2, RPL31P60, CHST8, KCTD15, AC016587.1, ENSG00000257074, PDCD2L, UBA2, ZNF599, LOC401913, SCN1B, LOC124904701, ENSG00000291292,
HAUS5, HAUS5-DT, PROSER3, THAP8, TBCB, COX7A1, LINC00665, ZNF850, ZNF850-DT, ZNF345, ENSG00000291239, ZNF570, ZNF569, ZNF793-AS1, ZNF540, AC093227.3, AC093227.1, ENSG00000291089, SPINT2, CATSPERG, PSMD8, GGN, SPRED3, LOC124904710, MAP4K1-AS1,
CAPN12, LGALS7, LGALS7B, AC104534.1, AC011455.1, MRPS12, ENSG00000269547, AC010605.1, SYCN, LRFN1, EID2B, AC011500.3, ENSG00000269188, ENSG00000269460, PSMC4, PRX, RNU6-195P, ENSG00000237118, AC092071.1, CYP2B6, CYP2G2P, B9D2, AC243967.3, MIR6797, DEDD2,
ZNF526, ENSG00000288671, MIR8077, CEACAMP1, PSG6, IRGQ, AC006213.7, AC006213.5, ZNF230, ZNF230-DT, ZNF234, ENSG00000289428, CEACAM20, CEACAM22P, ENSG00000288773, MIR8085, AC092306.1, APOC1, AC005757.1, TRAPPC6A, BLOC1S3, CCDC61, IGFL4, LOC105372424, HIF3A,
ENSG00000269151, CALM3, AC008622.2, ZC3H4, MIR3190, MIR3191, AC073548.2, KPTN, ENSG00000268061, NAPA, ENSG00000269806, ELSPBP1, EMP3, SEC1P, ENSG00000268669, DKKL1, RPL13A, FCGRT, RCN3, LOC105372435, PNKP, ENSG00000269179, SIGLEC16, ENSG00000287001, NR1H2,
SHANK1, ENSG00000269565, KLKP1, KLK11, ENSG00000268336, SIGLECL1, AC020914.1, HAS1, ZNF649-AS1, ZNF432, AC011468.5, ZNF841, ZNF836, ENSG00000267827, AC010320.1, ZNF880, ENSG00000277977, ENSG00000289102, AC022150.2, ENSG00000288953, ENSG00000255875, ZNF28, ZNF415, AC092070.3, ENSG00000189348,
VN1R103P, ENSG00000270347, PRKCG, OSCAR, PRPF31, TFPT, RPS9, AC245052.1, ENSG00000224730, ENSG00000267507, PPP6R1, ENSG00000268729, GARIN5B, TMEM190, RPL28, ENSG00000279063, ZNF628, ENSG00000269859, SBK2, ZNF581, CCDC106, U2AF2, AC008735.1, NLRP4, ZNF444,
ZNF582, ZNF582-DT, ZNF583, ZIM2-AS1, ENSG00000268379, ZNF805, ENSG00000269533, ZNF419, ENSG00000268107, ZNF530, ZNF552, ZNF418, ZNF135, ENSG00000269236, ZNF544, ENSG00000283515, A1BG, ZNF497, ENSG00000268230, ENSG00000269054, LINC02560, ZNF324B, ZNF446, AC012313.7, CHMP2A,
FAM110C, MYT1L-AS1, ENSG00000289941, ENSG00000289608, ENSG00000288786, COLEC11, ENSG00000232718, ENSG00000289300, AC108025.1, SOX11, ENSG00000224128, AC010729.2, ENSG00000232044, ENSG00000236172, MIR7515, AC097517.1, LINC00487, ENSG00000272002, ENSG00000230515, LOC101929510, LOC100130731, ENSG00000232979, AC007463.2, ENSG00000235665, ENSG00000236008,
MBOAT2, ENSG00000230886, AC082651.4, ENSG00000243491, GRHL1, AC010969.1, ENSG00000289033, AC104794.4, KLF11, ATP6V1C2, KCNF1, RPL6P4, SLC66A3, AC099344.2, LOC105373429, MIR3681HG, MIR3681, MIR3125, LINC00276, RNU5E-7P, MYCNUT, AC104623.1, CYRIA, PSMC1P10, SMC6,
GEN1, LOC124900534, RNU6-1215P, AC106053.1, OSR1, WDR35, WDR35-DT, LAPTM4A, RPS16P2, HS1BP3, ENSG00000271629, ENSG00000235537, RNA5SP87, ENSG00000234207, ENSG00000228999, ENSG00000279526, SF3B6, FAM228B, ENSG00000233747, DNAJC27, DNAJC27-AS1, ENSG00000218682, KIF3C, ENSG00000214465, ENSG00000237951,
RPL37P11, TMEM214, OST4, ENSG00000236099, CAD, TRIM54, RNU6-986P, FNDC4, SUPT7L, SLC4A1AP, LINC01460, RPL23AP34, BABAM2-AS2, FOSL2, FOSL2-AS1, AC104695.3, AC074011.1, TRMT61B, WDR43, AC105398.1, SNORA10B, LBH, AL121652.1, ENSG00000289727, AL133245.1,
AL133243.1, ENSG00000286415, ENSG00000235064, RN7SL602P, AC007390.2, PRKD3, PRKD3-DT, RNU6-1116P, LINC03063, CDC42EP3, AC006369.2, ENSG00000280276, AC009229.2, ENSG00000213594, HNRNPLL, AC018693.1, ARHGEF33, RNU6-198P, MAP4K3-DT, ENSG00000289003, ENSG00000289013, AC007317.2, HNRNPA1P57, AC009413.2, LINC02898,
EML4, EML4-AS1, LOC107985876, RN7SKP66, DYNC2LI1, ABCG5, ABCG8, ENSG00000278957, ENSG00000274547, ENSG00000276048, AC093833.1, LINC01121, RN7SL414P, RHOQ, ATP6V1E2, CRIPT, SOCS5, AC093732.1, ENSG00000273269, KCNK12, RBISP5, U6, ENSG00000226473, VN1R18P, PPP1R21,
ENSG00000272663, AC009975.2, AC068725.1, LINC01867, AC010967.2, ENSG00000232668, LOC124900528, CHAC2, ENSG00000235937, ENSG00000289065, ENSG00000290071, ENSG00000289606, MTIF2, RNU6-634P, CCDC85A, ENSG00000271115, ACTG1P22, AC007100.2, AC007381.2, RPL21P33, RPL31P30, ENSG00000242735, B3GNT2, DBIL5P2, VPS54,
LOC105374769, RPL23AP37, RN7SL211P, MEIS1-AS2, APLF, FBXO48, ARHGAP25, LINC01890, ENSG00000289250, RN7SL470P, ENSG00000235035, VAX2, ENSG00000277764, CYP26B1, EXOC6B, EMX1, RAB11FIP5, AC010913.1, EGR4, ALMS1, ENSG00000285068, AC074008.1, LOC112268419, ENSG00000279181, MOB1A,
MTHFD2, AC073263.2, ENSG00000264324, ENSG00000108442, SEMA4F, LOC102724497, AC005034.5, AC068616.1, AC079117.2, ENSG00000214429, RNU6-812P, RNU6-827P, CTNNA2, AC079896.1, MTCYBP7, AC098817.1, LINC01809, DNAH6, ENSG00000186854, AC022210.2, TCF7L1, ENSG00000230299, RPSAP22, MAT2A, PARTICL,
USP39, C2orf68, SFTPB, ENSG00000203363, ENSG00000232504, ENSG00000266931, ANAPC1P2, AC092651.3, ENSG00000225933, KRCC1, EIF2AK3-AS1, ANKRD36BP2, MIR4436A, ENSG00000225136, IGKV2-4, IGKV2-30, IGKV2D-40, IGKV6D-41, ENSG00000291142, LOC442028, SOWAHCP5, ENSG00000248821, ENSG00000233037, AC021188.1, ANKRD39,
RN7SL313P, ZAP70, RNU7-96P, VWA3B, PDCL3, ENSG00000226034, AC016738.1, CNOT11, LINC01870, IL1R1-AS1, LOC105373525, ENSG00000288565, ENSG00000233639, MRPS9-AS2, LINC02946, RPL27AP4, LINC01886, ENSG00000235325, ENSG00000233648, MTLN, LINC01106, AC114776.1, AC068491.3, ENSG00000226928, RPL34P8,
ZC3H8, RGPD8, POLR1B, AC012442.1, IL36RN, IL38, AC016745.2, MIR1302-3, ENSG00000287165, WASH2P, AC104653.2, AC110769.1, RNU2-41P, DPP10, DPP10-AS1, ENSG00000227291, TMEM37, RPL27P7, TMEM185B, GLI2, ENSG00000230993, ENSG00000270798, AC023347.1, ENSG00000290113, ENSG00000288524,
BIN1, GPR17, SFT2D3, ENSG00000227653, LINC02572, ENSG00000286957, SMPD4, MZT2B, TEKT4P3, PTPN18, LOC100420006, ENSG00000284659, NBEAP2, LINC01945, AC097532.2, AC097532.3, AC010974.2, ENSG00000228098, ENSG00000279024, THSD7B, SPOPL, ENSG00000228043, NXPH2, LOC105373643, RN7SL283P,
ENSG00000277306, SFXN4P1, MTND5P24, MTND3P9, MTND4P22, MTND4LP12, MTCO3P5, LOC124906080, ARHGAP15, AC092652.2, ENSG00000273537, ENSG00000277444, AC023128.1, AC096666.1, RNU7-2P, ENSG00000198526, AC018678.1, ACVR2A, ENSG00000228848, ENSG00000226340, ENSG00000289474, KIF5C, LYPD6, RPL17P13, TNFAIP6,
MIR4773-1, NEB, ENSG00000283228, ENSG00000234272, GALNT13, MTND2P20, MTCO1P45, AC096589.1, AC019186.1, CCDC148-AS1, ENSG00000226878, MIR6888, BAZ2B, MARCHF7, AC009961.1, ENSG00000226121, MTNAP1P1, GCG, LOC101929532, AC009495.1, ENSG00000224490, CTAGE14P, ENSG00000238259, CERS6, MIR4774,
AC007556.1, PHOSPHO2, CFAP210, SSB, ENSG00000128692, ERICH2, ENSG00000234350, GAD1, AC007405.2, AC007405.4, GORASP2, DCAF17, METTL8, ENSG00000233934, SLC25A12, DLX2, DLX2-DT, SP3, ENSG00000289296, ENSG00000227180, WIPF1-AS1, AC010894.3, RNU6-1290P, ATP5MC3, AC016751.2,
AC016751.1, HOXD8, ENSG00000218175, MIR1246, LOC105373757, AC019080.4, MIR6512, H3P7, IFT70A, RBM45, PJVK, PLEKHA3, AC010680.4, SESTD1, ENSG00000177855, AC093639.3, ZNF804A, LOC105373780, RPL23AP33, ENSG00000225406, ENSG00000226410, ENSG00000231739, MIR561, ENSG00000174325, AC092598.1,
WDR75, ENSG00000288866, MSTN, ENSG00000229023, AC067945.2, MYO1B, RNU6-1045P, NABP1, ENSG00000288900, LINC01790, AC020550.2, AC011997.1, AC020718.1, LINC01877, FTCDNL1, ENSG00000227004, TYW5, MAIP1, CLK1, IMPDH1P10, MTND5P31, ENSG00000289026, ENSG00000224463, ENSG00000227454, MTND3P17,
MTCO3P17, MTND4LP17, RPL23AP36, CYP20A1, RN7SL670P, KRT18P39, AC009965.1, AC009498.1, SNORD51, snoZ196, VPS26CP1, CPO, ENSG00000237892, AC007879.1, ENSG00000223725, AC096772.1, MIR4775, RNU6-360P, ENSG00000228111, ENSG00000232799, AC006994.2, ENSG00000234281, CPS1-IT1, RNA5SP119, MTCO1P46,
VWC2L, LOC102724849, AC122136.1, TNP1, ENSG00000287498, AC021016.2, AAMP, CATIP-AS1, ENSG00000288819, CNOT9, AC009974.2, ENSG00000236445, FEV, IHH, NHEJ1, ABCB6, PTPRN, ENSG00000232789, SPEGNB, GMPPA, AC053503.5, ASIC4, RN7SKP213, ENSG00000231802, RPL23P5,
CT75, ENSG00000233299, MRPL44, NYAP2, MIR5702, AC010735.1, COL4A4, TM4SF20, SCYGR1, SCYGR9, SCYGR10, SCYGR8, LOC124907995, TRIP12, RNU6-613P, ENSG00000250011, GCSIR, AC009407.1, HTR2B, AC017104.6, RPL28P2, DIS3L2, ENSG00000204121, AC068134.2, DGKD,
UGT1A6, AC006037.1, ENSG00000237784, RN7SL204P, GBX2, AC112721.1, HES6, ENSG00000224252, HDAC4-AS1, LOC124908011, ENSG00000220256, MIR4786, CROCC2, HDLBP, SEPTIN2, LOC105373974, ENSG00000233806, ENSG00000291147, DEFB126, ENSG00000280162, SIRPG-AS1, LOC100289473, SIRPA, PDYN, ENSG00000227663,
AL359916.1, TMC2, GNRH2, LZTS3, DDRGK1, DNAAF9, GFRA4, ADAM33, AP5S1, RPL21P2, ADRA1D, AL121781.1, RPL7AP12, RASSF2, CHGB, AL035461.2, LRRN4, ENSG00000233402, ENSG00000228482, BMP2, LINC01751, ENSG00000224711, MIR8062, LAMP5, ENSG00000289505,
ENSG00000230750, LINC00687, RN7SKP111, AL050320.1, ENSG00000227563, RNA5SP475, PPIAP17, ENSG00000287410, KIF16B, AL121892.1, LOC124904984, PCSK2, AL359511.3, AL132765.2, ENSG00000202260, LOC100286962, RRBP1, BANF2, AL049646.3, DZANK1, DTD1, EEF1A1P34, AL049648.1, RALGAPA2, RN7SKP140,
GSTM3P1, LINC01726, LINC01427, ENSG00000237396, RNA5SP478, LINC01431, GZF1, ENSG00000232595, ENSG00000286270, CST2, ENSG00000274173, PYGB, RN7SL594P, AL078587.1, AL078587.2, ENSG00000240108, NCOR1P1, ENSG00000282870, BCL2L1, ATP5MFP7, AL031658.2, RNA5SP482, TM9SF4, ASXL1, BPIFA4P,
BPIFA3, AL121901.1, RPL12P3, PXMP4, RPL31P2, RALY-AS1, MIR4755, ENSG00000234087, MYH7B, GSS, MMP24OS, FER1L4, RNU4-40P, DSN1, RN7SL237P, LBP, ACTR5, RN7SL116P, SACK1D, DHX35, AL023803.3, AL009050.1, MAFB, AL049812.2, SRSF6,
ENSG00000288000, AL035447.1, RBPJL, DBNDD2, AL031663.3, WFDC8, ZSWIM1, ZNF335, ENSG00000215452, AL133520.1, TP53RK, ENSG00000271784, EYA2-AS1, LOC101927377, ENSG00000289329, ENSG00000289848, ENSG00000224565, NCOA3, RNA5SP486, ENSG00000234967, AL357558.3, ENSG00000287335, ENSG00000289072, AL137078.2, STAU1,
RNF114, KRT18P4, RNU6-147P, LINC01271, AL133230.1, BCAS4, ENSG00000230043, ADNP, MOCS3, LINC01524, AL031674.1, AL391097.3, AL391097.1, ENSG00000197670, ZNF217, DOK5, AL109806.2, TFAP2C, SPO11, PCK1, AL035541.1, ZBP1, AL354984.2, ANKRD60, RAB22A,
AL050327.1, STX16, STX16-NPEPL1, AL132655.1, GNAS-AS1, ENSG00000274491, ENSG00000275069, ENSG00000225806, ZNF831, AL035250.2, AL389889.2, MIR548AG2, ENSG00000276627, BX640515.1, LSM14B, LOC105372710, SLCO4A1-AS1, NKAIN4, GMEB2, ENSG00000229299, ENSG00000286155, LOC124900471, AP003900.1, ENSG00000275592, ENSG00000278678,
ANKRD30BP1, RNU6-954P, ENSG00000240755, SAMSN1-AS1, RNU6-1326P, RAD23BP3, AP001172.1, AP000962.3, ENSG00000280432, AF130359.1, ENSG00000244676, ENSG00000227330, AF240627.1, MIR548XHG, ENSG00000230198, ENSG00000233236, FDPSP6, LINC00320, AP000477.2, ENSG00000213885, AP001341.1, LINC00158, MIR155, MRPL39, ENSG00000227054,
GABPA, ENSG00000289899, CYYR1, AP001599.1, ENSG00000215326, NCSTNP1, ENSG00000178457, LINC01697, LOC124905067, HEMK2, RPL23P2, RWDD2B, CLDN8, KRTAP23-1, ENSG00000250973, KRTAP13-5P, KRTAP19-1, ENSG00000235312, KRTAP20-2, KRTAP21-3, URB1, ENSG00000256073, CFAP298, CFAP298-TCP10L, ENSG00000238220,
AP000290.1, ATP5PO, RPS5P2, RPL34P3, CBR1, ENSG00000289001, SETD4, CHAF1B, CLDN14-AS1, ENSG00000289221, AP000696.3, SIM2, HLCS-AS1, ENSG00000215734, DSCR9, VPS26C, AP001412.1, AP001407.1, ENSG00000233213, ENSG00000223608, RPL23AP12, ENSG00000235701, DSCAM-AS1, AL773573.1, MX2,
LOC124900472, LINC00112, UMODL1, RNA5SP492, TFF2, LINC01671, NDUFV3, MIR5692B, TMEM97P1, LOC124905068, KRTAP10-5, SLX9, LINC01547, COL18A1-AS2, SLC19A1, AJ011931.1, LOC101928796, AP001469.1, S100B, CU104787.1, ENSG00000241838, AC007064.2, RPL31P62, CECR3, ENSG00000228045,
LINC01634, AC004471.1, AC004471.2, UFD1-AS1, C22orf39, SEPTIN5, SEPT5-GP1BB, TRMT2A, RANBP1, DGCR6L, AC007663.3, ENSG00000277971, CRKL, LINC01637, THAP7, THAP7-AS1, TUBA3GP, TMEM191C, UBE2L3, LOC107985532, MIR301B, ENSG00000284630, AP000553.8, ENSG00000289564, MPPE1P2,
PPM1F, ENSG00000224086, AC245452.5, ENSG00000228161, ENSG00000253242, IGLVV-58, IGLV11-55, IGLV10-54, ENSG00000253889, ZNF280B, IGLV3-32, ENSG00000253822, IGLV3-22, IGLV3-16, ENSG00000253590, ENSG00000231392, IGLV3-9, ENSG00000289120, ZDHHC8BP, FAM230I, ENSG00000290440, MIF, UPB1, ADORA2A-AS1, AP000355.1,
BCRP3, ENSG00000284233, PIWIL3, LHFPL7, AL022323.5, AL022323.2, Z99916.1, CRYBB2, CRYBB2P1, AL008721.2, GRK3, GRK3-AS1, ENSG00000231933, LINC02559, RNA5SP495, ENSG00000231369, Z97353.2, AL021153.1, ENSG00000289489, AL121885.3, ENSG00000227838, TTC28-AS1, MIR3199-1, MIR3199-2, TTC28,
RHBDD3, EWSR1, AP1B1, ENSG00000290778, ENSG00000285697, AC005529.1, NIPSNAP1, ZMAT5, UQCR10, AC004882.3, LIF-AS1, RNF215, ENSG00000249590, SEC14L4, GAL3ST1, ENSG00000223831, AC005005.3, PATZ1, ENSG00000213888, ENSG00000285404, ENSG00000227813, ENSG00000230866, ENSG00000237439, ENSG00000274170, RNA5SP497,
LINC01640, LINC01643, Z82244.1, HMOX1, MCM5, APOL6, MTCO2P20, MTCO1P20, SSTR3, ENSG00000226233, CYTH4, ENSG00000272694, POLR2F, C22orf23, AL031587.4, PICK1, PLA2G6, TMEM184B-AS1, RN7SL704P, Z98749.1, ENSG00000228274, AL022318.1, APOBEC3B, APOBEC3C, ENSG00000284554,
APOBEC3F, ENSG00000226024, ENSG00000227009, MIEF1, MIURF, GRAP2, ENSG00000227413, MRTFA-AS1, ENSG00000172912, MIR4766, EP300-AS1, ENSG00000285531, CCDC134, ENSG00000227370, LOC105377203, SERHL2, ENSG00000229608, MCAT, SULT4A1, PARVB, AL031595.3, SKP1P4, LINC01656, RTL6, ENSG00000235347,
WNT7B, LOC124905134, TBC1D22A-AS1, ENSG00000280312, LINC00898, EPIC1, ENSG00000232897, LINC01310, Z98885.3, BRD1, AL117328.2, ZBED4, AL671710.1, PIM3, MIR6821, PLXNB2, NCAPH2, LMF2, KLHDC7B-DT, SYCE3, U62317.3, ARSA, ENSG00000289244, ENSG00000251322, CNTN6,
RPL21P17, RN7SKP144, CNTN4, AC034195.1, LRRN1, ENSG00000144455, EGOT, ARL8B, RN7SL553P, GRM7-AS3, AC077690.1, AC023481.1, ENSG00000199815, LOC124900561, SRGAP3-AS4, CAMK1, EMC3, RNU6-670P, ENSG00000229217, LINC00852, GHRLOS, SLC6A1-AS1, ATG7, AC022001.2, TAMM41,
ENSG00000224263, RAF1, ENSG00000290072, CAND2, AC034198.2, LINC00620, AC093496.1, MRPS25, CAPN7, OXNAD1, AC090948.3, ENSG00000233133, AC116096.1, RNU6-788P, RPL15, LINC00691, RPL31P20, ENSG00000224822, ENSG00000225386, EOMES, AZI2, ENSG00000283563, RPL34P11, LOC101927995, GADL1,
POLE4P1, IGBP1P3, ENSG00000237676, ENSG00000223899, RN7SL296P, LINC01811, ENSG00000230067, RNU6ATAC4P, MLH1, EPM2AIP1, ENSG00000224080, ENSG00000230409, APRG1, MIR26A1, ACAA1, SLC22A13, SCN10A, RNU6-1227P, CSRNP1, ENSG00000287958, CCR8, AC104850.2, RNU4-56P, EIF1B, RPL14,
ZNF619, LOC105377043, ENSG00000234562, VIPR1, HHATL, AC006059.4, ENSG00000232375, POMGNT2, RN7SL517P, ENSG00000271192, RNU6-367P, ZKSCAN7, AC124045.1, ENSG00000236869, ZNF501, CLEC3B, LARS2, FYCO1, RTP3, LRRC2-AS1, ENSG00000251967, ENSG00000206549, ENSG00000226074, ENSG00000284672, SPMIP3P1,
VPS26BP1, RPS27P30, CDC25A, CAMP, MIR2115, CCDC51, TMA7, TREX1, SHISA5, SLC25A20, COX6CP14, INKA1, CAMKV, RN7SL217P, RBM6, U73169.1, RASSF1, NPRL2, CYB561D2, ENSG00000272104, C3orf18, DOCK3, MIR4787, PCBP4, ENSG00000272762,
ACY1, NT5DC2, GLT8D1, ENSG00000243696, MUSTN1, SFMBT1, ENSG00000280417, ENSG00000227224, AC012467.1, ENSG00000286353, CACNA2D3-AS1, IL17RD, RNU6-483P, ARF4, ENSG00000239801, DENND6A, DENND6A-DT, SLMAP, ENSG00000213509, AC137936.1, KCTD6, AC138057.1, ENSG00000240097, MIR548BB, RNU6-139P,
RPS10P10, LINC00698, ENSG00000240359, SYNPR-AS1, ENSG00000224479, C3orf49, THOC7-AS1, AC012557.2, PSMD6, RPL17P17, RNU6-787P, NDUFB4P1, UBA3, AC104445.1, MDFIC2, AC097634.2, AC112219.1, LOC124909396, RNU6-1270P, ENSG00000278934, ENSG00000242741, ENSG00000241622, AC133040.1, RNU6-217P, RN7SKP61,
AC108752.1, RPS12P6, AC129807.1, MIR4795, EPHA3, AC106719.1, RCC2P5, EPHA6, LOC124909397, ENSG00000250750, ENSG00000290819, OR5AC4P, RPL19P7, ENSG00000243974, IMPG2, ENSG00000282978, TRMT10C, ENSG00000241754, AC079382.2, MTND4LP3, MTND4P16, MTND3P6, LINC00635, ENSG00000279277, RNU6-1236P,
DPPA4, AC078980.1, CD96, ABHD10, ENSG00000283669, CD200, BTLA, ENSG00000279349, CD200R1, LOLI1, LINC02044, CFAP44-AS1, CFAP44, SPICE1, ENSG00000285943, MIR4446, AC128687.2, ZDHHC23, MIR4796, ENSG00000240002, AC092468.1, RNU6-1200P, LINC02024, B4GALT4-AS1, RPS26P21,
RNU6-1127P, TIMMDC1, ENSG00000272662, RPL10P7, ENSG00000289134, NR1I2, GSK3B-DT, RN7SL762P, ENSG00000282950, MIR198, NDUFB4, ENSG00000243593, ARGFX, FBXO40, ENSG00000242531, ENSG00000275348, EIF4BP8, PARP14, MIR7110, AC112503.2, RNU6-143P, MIR544B, MUC13, MIR5092, SNX4,
OSBPL11, AC092902.2, FAM86JP, LINC02614, AC092903.2, ALG1L1P, RCC2P4, LINC01471, AC084035.1, RNU2-37P, RUVBL1-AS1, RUVBL1, RNU6-823P, POU5F1P6, RPN1, ENSG00000270492, EFCAB12, ENPP7P3, RN7SKP212, AC097105.1, ENSG00000249098, NUDT16L2P, ENSG00000251447, ENSG00000289118, DNAJC13,
ACKR4, ENSG00000251011, ENSG00000201827, RNU6-678P, ENSG00000242337, HMGB3P14, RYK, ENSG00000240006, AC010207.1, RNA5SP141, EPHB1, AC072039.2, ENSG00000240695, NCK1-DT, ENSG00000280399, FOXL2, FOXL2NB, ENSG00000276304, LOC124906339, COPB2, COPB2-DT, NMNAT3, AC016933.1, CLSTN2, ENSG00000249290,
PXYLP1, ATP1B3, RNU6-509P, ENSG00000279147, EIF2AK1P1, PCOLCE2, PAQR9, PAQR9-AS1, AC018450.2, RNA5SP144, LARP7P4, RPL21P71, ENSG00000243620, ZIC1, AC092958.3, ENSG00000241993, AC092979.1, TM4SF18, PFN2, ENSG00000244541, ENSG00000289086, TSC22D2, SELENOT, MINDY4B, MED12L,
RNA5SP145, GPR87, ENSG00000242097, TMEM14EP, LINC03109, RNU6-901P, LOC124906350, GPR149, ENSG00000239443, ENSG00000242152, RPL6P7, SLC33A1, ENSG00000284952, LOC105374174, ENSG00000242537, KCNAB1-AS2, ENSG00000239706, PTX3, SLC66A1LP, AC079943.1, ENSG00000242536, GFM1, RPS2P19, SMC4, KPNA4,
KRT8P12, LOC124900554, PPM1L, SRP14P5, LINC02067, MIR1263, ENSG00000241636, ZBBX, WDR49, AC079822.1, ENSG00000241383, TERC, Telomerase-vert, SAMD7, ENSG00000244193, RNU4-38P, AC073288.2, AC026316.3, ENSG00000289233, RPL22L1, RNU1-70P, ENSG00000235943, TNFSF10, ENSG00000224611, LINC02068,
NCEH1, AC108667.2, ENSG00000201458, ENSG00000289417, EEF1B2P8, AC008180.2, RNU6-1120P, LOC105374235, MFN1, GNB4, RPL29P34, ACTL6A, ENSG00000272660, AC090425.3, ENSG00000145075, AC021055.1, AC092953.2, LAMP3, RNA5SP151, ENSG00000289859, ENSG00000251730, TVP23CP3, KLHL6-AS1, YEATS2, PARL,
RPSAP31, ENSG00000283765, ENSG00000233576, AC131235.3, EIF2B5, ENSG00000272721, POLR2H, MAGEF1, LOC107986163, C3orf70, IGF2BP2, ETV5-AS1, DGKG, ENSG00000234548, ENSG00000226652, ENSG00000233565, SST, AC108681.1, ENSG00000224187, ENSG00000227971, IL1RAP, ENSG00000232610, AC026320.3, RNU1-20P, AC092966.1,
PLAAT1, ATP13A5, OPA1-AS1, ENSG00000223986, AC080129.1, RN7SL215P, GP5, RNU6-1101P, RNU6-25P, RNU6ATAC24P, RN7SL73P, RNU2-11P, LINC00885, ENSG00000289219, PCYT1A, DYNLT2B, TM4SF19-AS1, ENSG00000272741, RN7SL738P, AC117490.2, NRROS, ENSG00000288990, CEP19, ENSG00000289396, LRCH3,
ZNF718, PCGF3, ENSG00000251639, ENSG00000215367, CTBP1, CTBP1-DT, MAEA, AC078852.1, FAM53A, ENSG00000249047, ZFYVE28, SH3BP2, DOK7, ENSG00000249522, STX18-IT1, STK32B, CRMP1, ENSG00000288588, ENSG00000286176, MRFAP1L2, LINC02482, SORCS2, PSAPL1, ABLIM2, GMPSP1,
ENSG00000251186, ENSG00000289865, RAF1P1, ZNF518B, HS3ST1, ENSG00000287778, LOC107986178, LINC02360, AC108037.1, ENSG00000249780, AC007370.1, LINC01097, ENSG00000246095, BOD1L1, MIR5091, AC092546.1, C1QTNF7-AS1, ENSG00000249930, FGFBP1, ENSG00000286280, TAPT1, TAPT1-AS1, ZEB2P1, LDB2, NACAP5,
RNA5SP157, ENSG00000248238, AC096576.6, RNU6-420P, DHX15, ENSG00000251638, LGI2, CCKAR, TBC1D19, ENSG00000251325, AC097480.2, LOC100533708, AC097716.1, MTCYBP43, ENSG00000286212, LINC02353, LOC651644, ENSG00000248215, AC027607.1, ENSG00000279386, TMEM156, RNU6-32P, AC021148.2, AC108471.3, ENSG00000271278,
RNA5SP159, CHRNA9, ENSG00000289761, APBB2, ENSG00000249216, PHOX2B, PHOX2B-AS1, SLC30A9, AC106052.1, LOC105374428, RPS7P7, LOC124900848, NDUFB4P12, ENSG00000251159, AC096586.1, LOC100419154, AC104072.1, GABRA2, ENSG00000249330, GABRA4, ATP10D, ENSG00000286294, ENSG00000242262, CORIN-AS1, NFXL1,
RNU6-838P, OCIAD1-AS1, OCIAD2, AC104066.3, ERVMER34-1, SCFD2, ENSG00000248184, LINC02260, ENSG00000249727, LINC02358, RN7SL424P, ENSG00000273257, SRD5A3-AS1, ENSG00000272969, ENSG00000200741, CHAER1, SPINK2, LINC02429, LOC105377672, LINC02496, ENSG00000205682, RPL21P47, TECRL, MTCO3P27, LINC02232,
LOC105377259, RNU1-63P, ENSG00000270228, TMPRSS11CP, RNU6-95P, TMPRSS11GP, MTND2P41, TMPRSS11BNL, ENSG00000291282, ENSG00000162840, ENSG00000289942, TMPRSS11E, ENSG00000248547, UGT2B26P, ENSG00000251284, LOC642474, UGT2B11-AS1, ENSG00000249763, LOC100422022, ENSG00000250612, ENSG00000284695, ENSG00000251489, PRR27, ODAM, FDCSP,
SMR3B, OPRPN, MUC7, RNU6-520P, GRSF1, NPFFR2, ENSG00000250877, ENSG00000270665, ANKRD17-DT, LOC124900180, ENSG00000249976, AFP, INKILN, CXCL1, RN7SL218P, AC093677.3, EPGN, AC098825.1, ENSG00000250356, PARM1, PARM1-AS1, AC110760.1, ENSG00000260265, RCHY1, THAP6,
ENSG00000229717, RNU2-16P, CXCL11, ART3, SCARB2, STBD1, ENSG00000289515, RNU6-1000P, SEPTIN11, ENSG00000289586, ENSG00000289443, ENSG00000249072, AC112253.1, PRDM8, PRDM8-AS1, BMP3, PRKG2-AS1, ENSG00000234568, SLC66A2P2, SCD5, RNU6-774P, WDFY3-AS1, PTPN13, C4orf36, RN7SL681P,
NUDT9, SPARCL1, RPL31P24, ENSG00000249934, PYURF, PIGY, PIGY-DT, ENSG00000249755, RN7SKP244, AC104785.1, ENSG00000288563, SNCA-AS1, CCSER1, ENSG00000251401, KRT19P6, AC095059.1, RPL5P12, AC019131.3, C4orf17, TRMT10A, DAPP1, ENSG00000245322, EMCN, RNU6-462P, MTND5P5,
ENSG00000250651, CENPE, CXXC4-AS1, LOC100288146, ENSG00000252136, GSTCD, INTS12, PAPSS1, CYP2U1, ENSG00000249257, MCUB, ENSG00000248200, ENSG00000251464, RNU6-289P, AP1AR, ENSG00000260526, GET1P1, HAVCR1P2, ENSG00000287290, ENSG00000291201, ENSG00000260404, ENSG00000286241, LINC01365, ENSG00000250344, SMIM43,
TRPC3, IL21-AS1, AC053545.1, LOC124900775, ENSG00000250458, MIR2054, LOC105377411, ENSG00000248209, AC097462.3, ENSG00000248394, ENSG00000280711, ENSG00000251195, ELL2P2, AC115622.1, AC108052.1, AC096763.1, EEF1A1P35, ENSG00000279749, LINC00499, RNU6-506P, RAB33B, RAB33B-AS1, NDUFB4P9, TBC1D9, ENSG00000273472,
LOC100287014, AC097658.3, ENSG00000273621, RN7SKP235, AC093796.1, SMAD1-AS2, AC108206.1, AC092435.3, ENSG00000287292, RNA5SP166, ENSG00000250357, ENSG00000250905, AC105343.2, ENSG00000183432, ENSG00000235606, RPS3A, SNORD73B, ENSG00000250350, FHIP1A-DT, ENSG00000251455, GATB, AC097375.4, LOC105377489, FBXW7-AS1, ENSG00000248571,
ARFIP1, TIGD4, TLR2P1, ENSG00000287770, ENSG00000249692, RNU2-66P, ENSG00000249924, ENSG00000250398, MTND4P8, ENSG00000249127, AC104083.1, TDO2, ENSG00000280284, GRIA2, LOC100131038, AC021134.1, AC021134.2, ENSG00000250027, NAF1, LOC133332, AC093788.1, RN7SKP105, ENSG00000248162, MSMO1, HADHAP1,
ENSG00000250725, LINC01179, RN7SKP188, LOC124900181, DDX60L, RNU6-853P, HPF1, AC079768.2, AC084866.2, AADAT, APOBEC3AP1, LINC02431, AC074254.2, RNU6-1096P, HAND2-AS1, AC012055.2, AC116616.1, LOC100419741, GLRA3, ADAM29, LOC100131553, GPM6A-AS1, ENSG00000248249, LOC124900182, SPCS3,
ENSG00000289149, AGA-DT, AC020551.1, AC108169.1, ENSG00000251433, ENSG00000177822, TENM3, AC079766.1, CLDN22, AC074194.1, ENPP6, SLED1, ENSG00000289197, HELT, CFAP96, CCDC110, ENSG00000249679, AC108472.1, LTO1P1, AC107050.1, FAT1, ENSG00000250971, RNU6-173P, LINC02434, ENSG00000250523,
AC105924.1, FRG1, FRG1-DT, MLLT10P2, LINC02982, ENSG00000286388, ENSG00000279908, IRX4, ENSG00000249116, LOC124901165, AC091891.1, ENSG00000249830, ENSG00000250921, AC106799.1, ICE1-DT, HMGB3P3, UBE2QL1, MIR4278, ENSG00000200243, AC122710.1, AC025756.1, LINC02142, LOC105374645, ADCY2, MTRR,
FASTKD3, ENSG00000280251, AC091912.3, ENSG00000280373, SEMA5A-AS1, AC012640.1, ENSG00000250106, ENSG00000251548, ENSG00000278865, CTNND2, ENSG00000248145, LOC100422687, UQCRBP3, LOC107986376, MIR887, H3Y2, ENSG00000248337, H3Y1, AC106744.2, LINC02241, ENSG00000213430, AC139497.1, ENSG00000286961, LINC02239, AC022140.1
